GO term: dolichyl-phosphate-mannose-protein mannosyltransferase complex
Species: Sus scrofa
Database: Gene Ontology annotations
Description: A complex that possesses dolichyl-phosphate-mannose-protein mannosyltransferase activity; usually includes members of the PMT1 and PMT2 protein subfamilies.
Identifier: GO:0031502
Synonyms: protein O-mannosyltransferase complex
Parent terms: is a mannosyltransferase complex; is a membrane protein complex; is a endoplasmic reticulum protein-containing complex; part of endoplasmic reticulum membrane
Aspect: cellular component
Evidence codes: IEA electronic annotation

Genes annotated directly (2):
- POMT2 (protein O-mannosyltransferase 2): part of, IEA
- POMT1 (protein O-mannosyltransferase 1): part of, IEA
